# regulation of centrosome duplication (GO:0010824)

Organism: Caenorhabditis elegans
Source: WormEnrichr library Coexpression Predicted GO Biological Process 2018
Set type: genes predicted for the term from their co-expression with genes already linked to it

Genes (112):
act-2, air-1, ari-1.4, bath-42, C04B4.2, cas-2, cdc-25.1, cdk-1, cec-3, cpb-3, cpna-3, cyb-1, cyb-2.1, cyb-2.2, dscc-1, dsh-2, dvc-1, edc-3, efl-1, ergo-1, eri-1, F40F8.11, F56F11.4, fbxl-2, fem-3,
fsn-1, fzy-1, gld-3, glp-1, gna-2, gon-14, gpd-1, hop-1, hsr-9, ifet-1, ify-1, ima-2, inx-14, inx-22, lab-1, lag-1, lin-53, lin-54, lrr-1, mans-4, marc-3, mcm-4, mcm-7, meg-1, meg-2,
meg-3, meg-4, mei-1, mes-1, mex-1, mex-5, mex-6, mom-2, mre-11, mrg-1, nasp-2, npp-19, npp-22, ntl-2.2, oma-2, orc-1, orc-5, pak-2, pash-1, patr-1, pcn-1, pgap-1, plk-1, pold-2, pos-1,
pri-1, ptr-2, puf-5, puf-6, pup-2, pzf-1, rad-51, ran-1, rcor-1, rnr-1, rpa-1, rpn-9, samp-1, skpt-1, snpc-1.2, spd-2, spn-4, srgp-1, sun-1, T12C9.7, tba-1, tbg-1, tbp-1, tsp-12, ubq-1,
ulp-2, usip-1, usp-46, wdr-5.1, wee-1.3, zen-4, zfp-2, zif-1, zipt-11, zipt-2.4, zipt-7.1, zyg-11
